Organism: Homo sapiens
Source: DisGeNET, all sources
Class: Neoplastic Process

Score 0.3 or more (1):
- TERT (telomerase reverse transcriptase)

Score 0.1 to 0.3 (1):
WRN

Score below 0.1, mostly text-mined (14):
BRAF, KIT, CDKN2A, NRAS, LOC110806263, H3P10, FASLG, HLA-DQA1, PDGFRA, PLD1, PTEN, SLN, SNIP1, SF3B2

Disease: Acral Lentiginous Malignant Melanoma
UMLS: C0346037
